tryptamine TTD 00011590
Homo sapiens, Enrichr library DSigDB

Set type: genes related to a drug: targets, kinase assay hits, perturbation signatures and literature links
Resource: http://tanlab.ucdenver.edu/DSigDB/DSigDBv1.0/

Genes (16):
- APOBEC3G (apolipoprotein B mRNA editing enzyme catalytic subunit 3G)
- CYP1A2 (cytochrome P450 family 1 subfamily A member 2)
- GRK2 (G protein-coupled receptor kinase 2)
- HTR1B (5-hydroxytryptamine receptor 1B)
- HTR1D (5-hydroxytryptamine receptor 1D)
- HTR1E (5-hydroxytryptamine receptor 1E)
- HTR1F (5-hydroxytryptamine receptor 1F)
- HTR2A (5-hydroxytryptamine receptor 2A)
- HTR2B (5-hydroxytryptamine receptor 2B)
- HTR2C (5-hydroxytryptamine receptor 2C)
- HTR5A (5-hydroxytryptamine receptor 5A)
- HTR7 (5-hydroxytryptamine receptor 7)
- MAOA (monoamine oxidase A)
- MAOB (monoamine oxidase B)
- MAP4K2 (mitogen-activated protein kinase kinase kinase kinase 2)
- NFKB1 (nuclear factor kappa B subunit 1)
